Fanconi Anemia
Homo sapiens, miEAA, MNDR precursor

microRNAs (12):
- hsa-mir-1972-1
- hsa-mir-124-3
- hsa-mir-124-2
- hsa-mir-371a
- hsa-mir-203a
- hsa-mir-664a
- hsa-mir-663a
- hsa-mir-151a
- hsa-mir-486-1
- hsa-mir-509-1
- hsa-mir-451a
- hsa-mir-1184-1
